Set: poly(a) rna binding
Species: Homo sapiens
Database: Harmonizome dataset GO Molecular Function Annotations 2015
Description: Interacting non-covalently with a poly(A) RNA, a RNA molecule which has a tail of adenine bases. (Gene Ontology, GO_0044822)
Link: http://amigo.geneontology.org/amigo/term/GO:0044822
Set type: molecular function

Genes (1129):
AATF ABCF1 ABT1 ACAA2 ACIN1 ACO1 ACTN4 ADAR ADARB1 ADARB2 ADD1 ADK AGO1 AGO2 AGO3 AHNAK AKAP1 AKAP17A AKAP8 AKAP8L ALDH18A1 ALDH6A1 ALDOA ALG13 ALKBH5
ALYREF ANKRD17 ANP32A ANXA11 ANXA2 ANXA7 APEH APEX1 API5 APOBEC3B APOBEC3C APOBEC3F AQR ARCN1 ARF1 ARHGEF1 ARL6IP4 ASCC3 ASS1 ATP5F1A ATP5F1C ATXN2 ATXN2L AUH BAG4
BCCIP BCLAF1 BICC1 BMS1 BOP1 BRIX1 BST2 BTF3 BUD13 BUD23 BYSL BZW1 C11orf68 C14orf93 C1orf35 C1orf52 C1QBP C2orf15 C4BPA CACTIN CALR CANX CAPRIN1 CARHSP1 CASC3
CAST CAVIN1 CCAR1 CCAR2 CCDC124 CCDC137 CCDC47 CCDC59 CCDC86 CCDC9 CCDC9B CCT3 CCT4 CCT6A CDC40 CDC42EP4 CDC5L CDK11B CDK13 CDKN2A CEBPZ CELF1 CELF2 CELF3 CELF4
CFAP20 CFAP65 CHCHD1 CHD2 CHD3 CHERP CHLSN CHTOP CIRBP CISD2 CKAP4 CLK3 CLNS1A CLTC CLUH CMSS1 CNBP CNOT1 CNOT4 COA6 COL14A1 CORO1A CPEB1 CPEB2 CPEB3
CPEB4 CPNE3 CPSF1 CPSF4 CPSF6 CPSF7 CRKL CRNKL1 CRYZ CS CSDE1 CSRP1 CSTB CSTF1 CSTF2 CSTF2T CSTF3 CTNNA1 DAP3 DARS1 DAZAP1 DAZL DBR1 DCAF13 DCD
DCN DCP1B DDX1 DDX10 DDX17 DDX18 DDX21 DDX23 DDX24 DDX27 DDX28 DDX31 DDX39A DDX39B DDX3X DDX41 DDX42 DDX46 DDX47 DDX49 DDX5 DDX50 DDX51 DDX52 DDX54
DDX55 DDX56 DDX6 DEK DHFR DHFR2 DHX15 DHX16 DHX29 DHX30 DHX32 DHX33 DHX34 DHX35 DHX36 DHX37 DHX38 DHX40 DHX57 DHX8 DHX9 DIAPH1 DIDO1 DIMT1 DKC1
DMGDH DNAJC2 DNAJC21 DNM1 DNTTIP2 DQX1 DROSHA DSP DUS3L DUSP11 DUSP14 DUT DXO DYNC1H1 DYNC1LI1 DZIP3 EBNA1BP2 EDF1 EEF1A1 EEF2 EEFSEC EFTUD2 EIF1 EIF1AX EIF1B
EIF2AK2 EIF2S1 EIF2S2 EIF3A EIF3C EIF3D EIF3E EIF3G EIF3H EIF3L EIF4A1 EIF4A2 EIF4A3 EIF4B EIF4E EIF4E2 EIF4ENIF1 EIF4G1 EIF4G2 EIF4G3 EIF4H EIF5 EIF5A EIF5B ELAC2
ELAPOR1 ELAVL1 ELAVL2 ELAVL4 EMG1 ENO1 EPPK1 ERAL1 ERH ERI3 ESF1 ESRP1 ESRP2 ETF1 EWSR1 EXOSC10 EXOSC6 EXOSC9 EZR FAM120A FAM120C FAM133B FAM32A FAM50A FARSA
FASN FASTKD1 FASTKD2 FASTKD3 FASTKD4 FASTKD5 FAU FBL FBRSL1 FCF1 FDPS FECH FIP1L1 FKBP3 FKBP4 FLNA FLNB FLYWCH2 FMR1 FNDC3A FNDC3B FRG1 FSAF1 FSCN1 FTSJ3
FUBP1 FUBP3 FUS FXR1 FXR2 FYTTD1 G3BP1 G3BP2 GANAB GAR1 GCN1 GDI2 GEMIN5 GFM1 GIGYF2 GLRX3 GNL2 GNL3 GNL3L GOLGB1 GOT2 GPATCH8 GRB2 GRN GRSF1
GRWD1 GSPT1 GSPT2 GTF2E2 GTF2F1 GTPBP1 GTPBP10 GTPBP4 H1-0 H1-10 H1-2 H1-3 H1-4 H1-5 HADHB HARS2 HDAC2 HDGF HDLBP HEATR1 HEATR6 HELB HELZ2 HERC5 HLTF
HMGB1 HMGB2 HMGB3 HMGN2 HMGN5 HNRNPA0 HNRNPA1 HNRNPA2B1 HNRNPA3 HNRNPAB HNRNPC HNRNPCL1 HNRNPD HNRNPDL HNRNPF HNRNPH1 HNRNPH2 HNRNPH3 HNRNPK HNRNPL HNRNPLL HNRNPM HNRNPR HNRNPU HNRNPUL1
HNRNPUL2 HOXB6 HSD17B10 HSP90AA1 HSP90AB1 HSPA8 HSPA9 HSPB1 HSPD1 HSPE1 HTATSF1 HUWE1 IBA57 IFI16 IFIT2 IFIT5 IGF2BP1 IGF2BP2 IGF2BP3 ILF2 ILF3 IMMT IMP3 IPO5 IREB2
ISG20L2 JUN KCTD12 KHDRBS1 KHDRBS3 KHSRP KIF1C KMT2C KNOP1 KPNA2 KPNB1 KRI1 KRR1 KRT18 KTN1 KYAT3 LARP1 LARP1B LARP4 LARP4B LARP7 LAS1L LBR LGALS1 LGALS3
LIN28A LIN28B LLPH LRP1 LRPPRC LRRC47 LRRC59 LSM1 LSM14A LSM14B LSM2 LSM3 LSM4 LSM6 LSM8 LTA4H LUC7L LUC7L2 LUC7L3 LYAR MACF1 MAGOH MAGOHB MAK16 MANF
MAP3K20 MAP4 MAPRE1 MARK2 MATR3 MAZ MBD2 MBNL1 MBNL2 MBNL3 MCAT MDH2 MECP2 MEPCE METAP2 METTL16 MEX3A MEX3B MEX3C MEX3D MFAP1 MKI67 MKRN1 MKRN2 MOV10
MPHOSPH10 MRM1 MRM3 MRPL1 MRPL10 MRPL11 MRPL13 MRPL14 MRPL15 MRPL2 MRPL20 MRPL21 MRPL22 MRPL27 MRPL28 MRPL3 MRPL32 MRPL37 MRPL39 MRPL4 MRPL40 MRPL41 MRPL42 MRPL43 MRPL44
MRPL54 MRPL9 MRPS11 MRPS12 MRPS14 MRPS15 MRPS21 MRPS23 MRPS24 MRPS26 MRPS28 MRPS30 MRPS31 MRPS35 MRPS5 MRPS7 MRPS9 MRTO4 MSI1 MSI2 MTCL1 MTDH MTERF1 MTHFSD MTIF2
MTO1 MTPAP MTREX MYBBP1A MYEF2 MYH9 MYO18A MYO5A NAA15 NAF1 NANOS2 NAP1L1 NAP1L4 NAT10 NCBP1 NCBP2 NCBP3 NCOA5 NDUFV3 NELFE NFX1 NGDN NGRN NHP2 NIFK
NIP7 NKAP NKRF NLRP11 NMD3 NME1 NOA1 NOC2L NOC3L NOC4L NOCT NOL10 NOL11 NOL12 NOL6 NOL7 NOL8 NOLC1 NOM1 NONO NOP14 NOP16 NOP2 NOP53 NOP56
NOP58 NOP9 NOSIP NOVA1 NOVA2 NPM1 NPM3 NQO1 NSA2 NSRP1 NSUN2 NSUN5 NTPCR NUCKS1 NUCLEOLIN NUDT16 NUDT16L1 NUDT21 NUFIP2 NUP42 NUSAP1 NVL NXF1 NXF3 OASL
OTUD4 P4HB PA2G4 PABPC1 PABPC4 PABPN1 PAIP2 PARK7 PARN PARP1 PARP12 PATL1 PCBP1 PCBP2 PCBP3 PCBP4 PCDH20 PCDHGA9 PCF11 PCSK9 PDAP1 PDCD11 PDIA3 PDIA4 PEBP1
PEF1 PEG10 PELP1 PES1 PFN1 PHF5A PHF6 PIN4 PIWIL1 PIWIL2 PKM PKN2 PLEC PNISR PNN PNO1 PNPT1 POLDIP3 POLR1G POLR2A POLR2B POLRMT POP1 POP7 POU5F1
PPHLN1 PPIA PPIB PPIE PPIG PPIL4 PPP1CC PPP1R10 PPRC1 PRDX1 PRKDC PRKRA PRMT1 PRP4K PRPF3 PRPF31 PRPF38A PRPF38B PRPF40A PRPF6 PRPF8 PRR3 PRRC2A PRRC2B PRRC2C
PSIP1 PSMC1 PSMD4 PSPC1 PTBP1 PTBP2 PTBP3 PTCD1 PTCD2 PTCD3 PTPN1 PTRH1 PUF60 PUM1 PUM2 PUM3 PURA PURB PURG PUS1 PUS7 PYM1 QKI R3HDM1 R3HDM2
RACK1 RADX RALY RALYL RAMAC RAN RARA RARS2 RAVER1 RAVER2 RBBP6 RBFOX2 RBM10 RBM12 RBM12B RBM15 RBM15B RBM19 RBM22 RBM24 RBM25 RBM26 RBM27 RBM28 RBM3
RBM33 RBM34 RBM38 RBM39 RBM4 RBM42 RBM45 RBM47 RBM4B RBM5 RBM6 RBM7 RBM8A RBMS1 RBMS2 RBMS3 RBMX RBMX2 RBMY1A1 RBPMS RC3H1 RC3H2 RCC1L RCC2 RDX
REPIN1 REXO4 RIDA RIMS1 RNF20 RNF40 RNPS1 ROCK2 RP9 RPF1 RPF2 RPGR RPL10 RPL10A RPL11 RPL12 RPL13 RPL13A RPL14 RPL15 RPL18A RPL19 RPL21 RPL22 RPL23
RPL23A RPL24 RPL26 RPL27 RPL27A RPL28 RPL29 RPL3 RPL30 RPL31 RPL32 RPL35 RPL35A RPL36 RPL36A RPL37A RPL4 RPL5 RPL6 RPL7 RPL7A RPL7L1 RPL8 RPLP0 RPN1
RPP25 RPP25L RPP30 RPS10 RPS11 RPS12 RPS13 RPS14 RPS15 RPS15A RPS16 RPS17 RPS18 RPS19 RPS19BP1 RPS2 RPS20 RPS21 RPS23 RPS24 RPS25 RPS27 RPS27A RPS27L RPS28
RPS3 RPS3A RPS4X RPS5 RPS6 RPS7 RPS8 RPS9 RPSA RPUSD2 RPUSD3 RPUSD4 RRBP1 RRP1 RRP12 RRP1B RRP36 RRP7A RRP8 RRP9 RRS1 RSL1D1 RSRC2 RTCA RTCB
RTF1 RTN4 RTRAF S100A16 S100A4 SAFB SAFB2 SAMD4A SAMD4B SAMSN1 SAP18 SARNP SARS2 SART1 SART3 SBDS SCAF11 SCAF4 SCG3 SEC23IP SEC61B SEC63 SECISBP2 SECISBP2L SELENOH
SERBP1 SERPINH1 SF1 SF3A1 SF3A2 SF3A3 SF3B1 SF3B2 SF3B4 SF3B6 SFPQ SLBP SLC16A3 SLC25A11 SLC25A5 SLC3A2 SLIRP SLTM SMC1A SMG1 SMNDC1 SND1 SNIP1 SNRNP200 SNRNP40
SNRNP70 SNRPA SNRPA1 SNRPB SNRPC SNRPD1 SNRPD2 SNRPD3 SNRPG SNTB2 SNU13 SNW1 SON SORBS2 SPATS2 SPATS2L SPEN SPOUT1 SPTBN1 SREK1 SRFBP1 SRP14 SRP19 SRP54 SRP68
SRP72 SRPK1 SRPK2 SRPRA SRRM1 SRRM2 SRRM4 SRRT SRSF1 SRSF10 SRSF11 SRSF12 SRSF2 SRSF3 SRSF4 SRSF5 SRSF6 SRSF7 SRSF8 SRSF9 SSB SSBP1 SSRP1 STAU1 STAU2
STIP1 STRAP STRBP STXBP1 SUB1 SUCLG1 SUGP1 SUGP2 SUMO1 SUMO2 SUPT16H SUPT5H SUPT6H SUPV3L1 SURF6 SYF2 SYNCRIP SYNE1 TAF15 TARDBP TASOR TBCA TBL2 TBL3 TCERG1
TCF20 TCOF1 TCP1 TDRD3 TDRD7 TDRD9 TEFM TENT4B TENT5A TES TFAM TFB1M TFB2M TFRC THOC5 THRAP3 THUMPD1 TIA1 TIAL1 TMSB4X TNPO1 TNRC6A TNRC6B TNS1 TOP1
TOP2A TOP3B TPD52L2 TPR TPT1 TRA2A TRA2B TRAP1 TRIM25 TRIM28 TRIM56 TRIP6 TRMT1 TRMT10A TRMT10C TRMT1L TRMT2A TRMT6 TRNAU1AP TRUB2 TSFM TSLIG3A TSLIG3B TSN TSNAX
TSR1 TUFM TUT1 TUT4 TUT7 TWF2 TXN TYMS U2AF2 U2SURP UBA1 UBAP2 UBAP2L UBC UBE2I UBE2L3 UBE2N UBE2O UBFD1 UBTF UCHL5 UNK UPF1 UPF3B URB1
USO1 USP10 USP36 UTP11 UTP14A UTP15 UTP18 UTP20 UTP23 UTP25 UTP3 UTP4 VCP VIRMA WBP11 WDR3 WDR33 WDR36 WDR43 WDR46 WDR6 WDR75 XIRP1 XPO5 XRCC5
XRCC6 XRN1 XRN2 YARS1 YARS2 YBX1 YBX2 YBX3 YLPM1 YTHDC1 YTHDC2 YTHDF1 YTHDF2 YTHDF3 YWHAE YWHAG YWHAZ ZC3H10 ZC3H11A ZC3H13 ZC3H14 ZC3H15 ZC3H18 ZC3H4 ZC3H7A
ZC3H7B ZC3H8 ZC3HAV1 ZCCHC17 ZCCHC24 ZCCHC3 ZCCHC7 ZCCHC8 ZCCHC9 ZCRB1 ZFC3H1 ZFP36 ZFP36L1 ZFP36L2 ZFR ZMAT3 ZNF106 ZNF207 ZNF326 ZNF346 ZNF385A ZNF579 ZNF598 ZNF622 ZNF638
ZNF768 ZNFX1 ZRANB2 ZYX
